# primary ovarian insufficiency 2B

Organism: Danio rerio
Source: Alliance of Genome Resources disease annotations
Evidence codes: IEA electronic annotation

A primary ovarian insufficiency that has material basis in mutation in the POF1B gene.

Associated genes (1):
- pof1b (POF1B actin binding protein): implicated via orthology, IEA based on POF1B (Hsa)

Identifier: DOID:0080859
Synonyms: POF1B-related condition; POF2B; premature ovarian failure 2B
Parent terms: is a X-linked recessive disease; is a primary ovarian insufficiency
